negative regulation of mitotic recombination
Sus scrofa, Gene Ontology annotations

Any process that inhibits or decreases the rate of DNA recombination during mitosis.

Identifier: GO:0045950
Synonyms: down regulation of mitotic recombination; down-regulation of mitotic recombination; downregulation of mitotic recombination
Parent terms: is a regulation of mitotic recombination; is a negative regulation of DNA recombination
Regulates: negatively regulates mitotic recombination
Child terms with annotated genes: negative regulation of telomere maintenance via recombination (1)
Aspect: biological process
Evidence codes: IEA electronic annotation

Genes annotated directly (1):
- ANKLE1 (ankyrin repeat and LEM domain containing 1): involved in, IEA

Further genes annotated to more specific terms (1):
TERF2
